Organism: Dictyostelium discoideum
Source: Gene Ontology annotations
Aspect: biological process
Evidence codes: ISS sequence or structural similarity

Genes annotated directly (1):
- aif (apoptosis inducing factor): involved in, ISS

Further genes annotated to more specific terms (34):
- DDB_G0289203 (hypothetical protein)
- bcs1lB (mitochondrial ATPase)
- DDB_G0289011 (hypothetical protein)
- DDB_G0281505 (hypothetical protein)
- DDB_G0292722 (hypothetical protein)
- DDB_G0293946 (DUF339 family protein)
- DDB_G0275973 (hypothetical protein)
- acn9 (ACN9 family protein)
- lyrm7 (LYR motif-containing protein 7)
- DDB_G0288903 (hypothetical protein)
- DDB_G0280243 (hypothetical protein)
- DDB_G0291852 (UPF0551 family protein)
- DDB_G0278459 (hypothetical protein)
- DDB_G0269302 (hypothetical protein)
- DDB_G0287769 (hypothetical protein)
- DDB_G0273597 (hypothetical protein)
- atp12
- DDB_G0276777 (hypothetical protein)
- DDB_G0290599 (hypothetical protein)
- DDB_G0273147 (hypothetical protein)
- bcs1lA (mitochondrial ATPase)
- DDB_G0288831 (hypothetical protein)
- DDB_G0269220 (cytochrome c oxidase subunit VIb)
- DDB_G0279697 (hypothetical protein)
- DDB_G0286765 (AAA ATPase domain-containing protein)
- midA (DUF185 family protein)
- nubpl (Mrp/NBP35 family protein)
- DDB_G0270738 (hypothetical protein)
- DDB_G0278571 (hypoxia induced family protein)
- DDB_G0272302 (hypothetical protein)
- ndufs4 (ETC complex I subunit conserved family protein)
- DDB_G0289475 (hypothetical protein)
- DDB_G0270818 (hypothetical protein)
- DDB_G0293480 (hypothetical protein)

GO term: mitochondrial respiratory chain complex assembly
The aggregation, arrangement and bonding together of a set of components to form a mitochondrial respiratory chain complex or between respiratory chain complexes to form high-order structures.
Identifier: GO:0033108
Parent terms: is a protein-containing complex assembly; part of mitochondrion organization
Child terms with annotated genes: mitochondrial respiratory chain complex I assembly (9); mitochondrial proton-transporting ATP synthase complex assembly (6); mitochondrial respiratory chain complex IV assembly (7); mitochondrial respiratory chain complex III assembly (6); mitochondrial respiratory chain complex II assembly (5); mitochondrial respirasome assembly (2)
